ZNF345 (zinc finger protein 345)
Homo sapiens, ChEA3 tissue library, innate immunity

Content: genes co-expressed with the factor in samples of this tissue

Co-expressed genes (300):
RBMY2FP RPS3AP34 GTPBP3 TMPRSS2 PCDHB13 DSG4 TPTE RP4-800G7.2 SMCO1 ZNF500 DDHD1 TCP11 OR7E111P FREM3 TMPRSS11GP SLC9B1P4 NHP2P1 RP11-532L16.1 SPATA31D1 RBMY2BP CFAP47 RP11-266L9.6 HSPB9 RP11-266I3.1 SRP72P2
CTD-2026G22.1 GOLGA6L7 AC105342.1 SPATA31D4 AP004289.1 RP11-536C10.20 MTATP6P27 RP1-151B14.9 RP11-440D17.6 ISCA1P2 FOXD4L4 DEFB122 AC016561.1 LDHAL6EP GRAMD4P7 RP11-403I13.4 RP11-390P2.2 RP11-54I5.1 RP11-216M21.4 GRXCR1 CTB-25J19.1 RBMY2AP RBMY2CP RBMY2DP RSL24D1P11
RP11-1079K10.1 ELOBP4 AC006366.3 RP6-22P16.1 RP11-404K5.2 MTCO1P17 KRTAP9-1 DPRX MAS1LP1 OR2K2 SAR1AP3 KRT35 CH507-210P18.3 CH17-13I23.1 RTP1 COPS5P1 RPL7P56 PGAM1P7 ANKRD18CP CFL1P6 DNAJC19P5 RPL12P42 CILP FRG2KP SIGLECL1
RP11-467J12.2 R3HDML HIGD1B KRTAP5-11 FRG2C MKRN9P SCML2P2 FAM110C RP11-697E2.7 CNTNAP3P5 CHCHD2P9 DNAH6 CTC-448F2.6 PLA2G10 DCDC2B ANGPTL3 CATSPERT RP11-766F14.2 IL9RP3 RP11-23J9.6 ALG1L6P TCF3P1 GOLGA8VP SLC5A11 ATP12A
PGAM2 RP1-261D10.1 NBPF7P RNF17 NOC2LP1 RP11-294C11.2 SPATA31D3 LETM1P2 NANOGP1 ZNF214 RP11-350E12.5 DNM1P46 PDE6C NOC2LP2 DNAJA1P5 RPSAP14 SDCBPP1 TLL1 ZNF572 PTPRQ PPP1R26P1 HNRNPA3P11 LAMB4 RPS4XP5 TYR
NT5M TMPRSS15 RP11-1109M24.13 TAS2R30 TLK2P1 SETP11 L3MBTL2 HTR1D FAM30B TRAF5 RP11-526D8.7 ASB11 IGHVII-44-3 HCG9P5 CDC7 WASHC2FP CCDC158 QRSL1 BFSP2 AMY2A CALCB NEMP2 LINC02210 DRC3 DGCR5
GRK7 WBP2NL TCP11L2 SSX3 ARGFXP1 PCDHA9 LRRD1 INTS7 BEND4 PAX6 RPUSD2 LY6G6E AGAP4 AC093162.5 SEPTIN7P1 UPP2 RPL13AP6 XXCOS-LUCA11.5 TMEM179 ZBTB20 LRRC71 SHBG ALG11 RPS26P28 RPL7P15
NDUFB5P1 CWF19L2 CYLC2 PPIL2 OTOGL GLIPR1L1 RP11-318C24.1 AP000687.1 RP11-362F19.2 SOWAHA PABPC4L AC079807.3 BTN3A1 GPAA1P2 STN1 RANBP17 INSL4 RP11-212D19.4 RP11-142C4.5 MAGIX RPL21P134 RP3-454G6.2 ZNF826P DOK7 RP11-12J10.3
RP11-401E5.2 RP11-624J6.2 DDX50P1 OTUD6A PA2G4P4 CTD-2501B8.1 EHD3 ADH1B ANKRD18B PSMD10P2 GRAMD1C RP11-462D18.2 RP11-64C12.3 BRAP FUNDC2P4 NBEAP1 ABCC13 OMA1 CEP44 TCERG1L CLDN16 MSTO2P VPS36 AL596220.1 KRT19P2
MAEL DMC1 MCHR2 SYCP3 IZUMO1 HEPHL1 RP11-694I15.7 IQANK1 ARHGEF35 CTD-2547L16.3 FRG1EP TRPV3 TPM4P1 MTND4P30 SLC26A7 HDHD3 RP11-430L17.1 AGBL3 PAX1 TPRXL AL022397.1 RP11-89K11.1 IAPP IMMP2L ZNF90P1
NLRP11 RBAK DAND5 DEDD RP11-163E9.2 STAP1 MTRNR2L2 OR13I1P CCT6B PARP15 PPOX C6orf141 XX-CR54.1 RBFOX3 PIH1D2 AC008686.1 SLC39A5 ZNF7 PHOSPHO2 GRAP IQCF3 APELA KAT14 RUNDC1 PCK1
RP1-296G17.3 ZNF250 ZNF396 GLYATL1P1 POF1B UBTFL8 PRND ZNF486 TRDN SEC14L4 ANKRD34C C1orf141 TADA1 SENP8 PABIR1 ZFP42 ACSL6 CHRNB4 CDHR2 RP11-495P10.10 PLA2G2C VILL GREB1 DR1 RP11-231P20.6
